Organism: Homo sapiens
Source: miEAA, miRWalk GO mature

microRNAs (13):
- hsa-let-7b-5p
- hsa-miR-92a-3p
- hsa-miR-26b-5p
- hsa-miR-193b-3p
- hsa-miR-181a-5p
- hsa-miR-148b-3p
- hsa-miR-186-5p
- hsa-miR-124-3p
- hsa-miR-335-5p
- hsa-miR-222-3p
- hsa-miR-324-3p
- hsa-miR-24-3p
- hsa-miR-339-5p

microRNA set: GO0006084 acetyl coa metabolic process
